microRNA set: DNA conformation change
Species: Mus musculus
Database: miEAA, miRPathDB GO Biological process mature

microRNAs (3):
- mmu-miR-1a-3p
- mmu-miR-206-3p
- mmu-miR-222-3p
